# MP_ABNORMAL_VISUAL_ACUITY

Organism: Mus musculus
Source: MSigDB 2026.2.Mm, Mammalian Phenotype Ontology

any abnormality in the spatial resolution or resolving power of the visual processing system

Members (13):
Slc38a8 Cnga3 Foxg1 Grm6 Elovl2 Cfh Idh3a Ncam1 Otx2 Prph2 Chrnb2 Pde6b Map1b

Exact source: MP:0011832
